NR5A2 (Homo sapiens): relations recorded in curated interaction databases

NR5A2 interacts with ALB (BioGRID/HPRD) [PMID 15604093]; ATF2 (BIND) [PMID 15546613]; BCKDK (BioGRID) [PMID 15604093]; CALR (BioGRID) [PMID 26268559]; CCDC8 (BioGRID) [PMID 31343991]; CCL22 (IntAct) [PMID 33179750]; CENPT (BIND) [PMID 15604093]; CREB1 (BioGRID) [PMID 18191017]; CTNNB1 (BIND/IntAct/DIP) [PMID 15327767, 22187462]; CUL9 (BioGRID) [PMID 31343991]; DDB2 (BioGRID) [PMID 30923324]; E2F1 (BIND) [PMID 11799066, 11799067, 15706352, 15731768]; E2F2 (BIND) [PMID 15706352]; E2F3 (BIND) [PMID 15706352]; E2F4 (BIND) [PMID 11799066, 11799067, 15525513, 15706352, 15782160, 15861133]; EDF1 (IntAct/BioGRID/HPRD) [PMID 12040021]; EGR2 (BIND) [PMID 11909874]; EGR3 (BIND) [PMID 11909874]; FBXW8 (BioGRID) [PMID 31343991]; FOXM1 (BIND) [PMID 15654331]; FTH1 (BIND/BioGRID) [PMID 15604093]; GPS2 (BioGRID) [PMID 17895379]; GTF2H2 (BioGRID) [PMID 32296183]; GTF2H2C (IntAct/BioGRID) [PMID 32296183]; GTF2H2C_2 (IntAct/BioGRID) [PMID 32296183].
NR5A2 interacts with HNF1A (BIND) [PMID 14988562]; HNF4A (BIND) [PMID 14988562]; IFNA16 (IntAct) [PMID 33179750]; IL12B (IntAct) [PMID 33179750]; IL31 (IntAct) [PMID 33179750]; ILF3 (BioGRID) [PMID 21554248]; JARID2 (BIND) [PMID 15542826]; JUN (BIND) [PMID 15546613]; KDM5A (BIND) [PMID 15949438]; MBD1 (BIND) [PMID 14633992]; MECOM (BIND) [PMID 15897867]; MECP2 (BIND) [PMID 14633992]; MED6 (BIND) [PMID 15808511]; NCOA1 (BIND/IntAct/DIP/BioGRID) [PMID 15604093, 22504882, 23975195]; NCOA2 (BIND/IntAct/DIP) [PMID 15707893, 15897460, 22504882]; NCOA3 (BIND/BioGRID) [PMID 11668176, 15723037]; NCOR2 (IntAct/DIP) [PMID 22504882]; NPPA (BIND/BioGRID/HPRD) [PMID 15604093]; NR0B2 (BIND/IntAct/DIP/BioGRID) [PMID 11668176, 12198243, 14963109, 15707893, 20375098, 20516075 and 4 more]; NR1I2 (BioGRID) [PMID 15331348]; NRIP1 (BIND/BioGRID) [PMID 15604093]; NSD1 (BioGRID) [PMID 23975195]; OBSL1 (BioGRID) [PMID 31343991]; PARP1 (BIND) [PMID 15808511]; PNRC1 (BIND/BioGRID/HPRD) [PMID 15604093].
NR5A2 interacts with PNRC2 (BIND/BioGRID/HPRD) [PMID 15604093]; POLR2A (BIND) [PMID 15899964]; PPARGC1A (IntAct/DIP/BioGRID) [PMID 17283069, 20133449, 22504882]; PROX1 (IntAct/HPRD) [PMID 15205472, 16488887]; RAD54L2 (BioGRID) [PMID 19692572]; RB1 (BIND) [PMID 15949438]; RBL2 (BIND) [PMID 15525513, 15861133]; RHOBTB1 (BIND) [PMID 15949438]; SMARCA4 (BIND) [PMID 15780937]; SMARCD3 (HPRD) [PMID 14701856]; SREBF1 (BioGRID) [PMID 17283069]; SREBF2 (BioGRID) [PMID 17283069]; TAF1 (BIND) [PMID 15899964, 15988478]; THRA (BIND) [PMID 15808511]; TNFSF10 (IntAct) [PMID 33179750]; TNS3 (IntAct) [PMID 31585087]; UBE2I (IntAct/BioGRID) [PMID 17036045, 19692572]; ZBTB33 (BIND) [PMID 15543138].
NR5A2 is in a complex with NR0B2 (CORUM) [PMID 11030331].